OVOL3 (ovo like zinc finger 3)
Homo sapiens, ChEA3, GTEx co-expression library

Content: the 300 genes whose expression follows the factor's most closely across GTEx samples

Co-expressed genes (300):
KASH5, TDRG1, GGA1, KCTD19, FBRS, PKMYT1, SYNGR4, DMRTC2, MAJIN, ZCWPW1, MOV10L1, ADAD2, EXD1, CCDC172, NOS2P3, SRRT, PRR19, SRRM2-AS1, DDX39A, DMRTB1, MEIOB, FKBP6, BRME1, RAE1, ABCA17P,
PRR23A, TEX101, TCAM1P, SYCE1, SPINK2, ZNF541, GPR137, EID3, STAG3, RNF17, CATSPERG, LEF1-AS1, NUP188, MEIOSIN, STKLD1, ATXN2L, SYCE3, ZMYND10, LINC01777, HORMAD2, COX6B2, AURKC, STK31, YBX2, GDPD4,
WDR62, SYCP3, ASZ1, PHKG2, SYCE2, RBMXL2, TEX30, SAYSD1, TERB1, LINC00661, DOT1L, KRABD1, ZNF473, DSCR8, LINC01206, FMR1NB, SPATA33, TEX19, LINC00905, TUBB4B, ALKBH7, PRRC2A, PSMA8, SPATA22, RPL39L,
PCSK4, ZPBP2, CCHCR1, LINC02901, CCDC157, COX8C, C5orf47, MARCHF11, DPY19L2P2, SPATA8, SUPT5H, MYADML, TEX14, TESMIN, DHX30, SYCP1, IZUMO4, TCP10L3, PFN4, C16orf95, MRGBP, LINC02076, LINC01838, PIAS4, DNAAF8,
FAR2P1, CCDC87, TDRD12, CXADRP3, TBL2, PPM1G, DCAF4L2, C1orf56, RBAKDN, SMC1B, FAM225A, SCAND3, HORMAD1, DAZL, BRD8, TPTE2, C9orf43, SLC25A3P1, LINC01815, DDX4, CATSPERD, PHF7, PAOX, LINC00837, TSPYL6,
DRC5, USP29, HSF2BP, LRWD1, FOXN4, FBXW5, SLC25A31, LINC00567, KDM5B, C16orf90, KDM4D, LINC01606, RUVBL2, TMPRSS12, RBMXL3, VCX3A, FNDC11, PCAT6, DBIL5P, GTSF1, CCDC158, HDGFL1, PRDM9, MED26, TAF7L,
LINC01961, MBD1, TMEM191A, LINC00879, USP42, KDM1A, DPEP3, LINC00477, RPL10L, TMEM225B, LINC00930, WDR87, PRR22, PASD1, TMEM239, IHO1, SPDYA, PRAME, SSX3, LINC01191, DUSP15, TTC21A, NUP210L, MAEL, IFT122,
CCDC150, MCHR2-AS1, FAM53A, GRK4, SEPTIN12, ATP8B5P, TSACC, SURF2, LINC01015, ROPN1, DRC10, C2orf78, LINC02318, MARCHF10, CCDC42, CFAP144P1, BOLL, SLC9B1, DNAJC5G, DCAF4L1, KIF24, FAM225B, SHCBP1L, LINC02367, CHCT1,
DNAH8, PRPS1L1, CFAP53, TCP10L2, DBF4B, C1orf167, DMRT1, RBM46, POU5F2, SAC3D1, TUBA3C, RFPL3S, IL13, ATP8B3, CENPU, SPATA31D1, H1-7, UBE2J2, NPIPB6, LINC01486, ADAM2, ZPBP, TUBG1, KRT18P55, HSF5,
GDF9, TSGA10, DYNLRB2, LINC02116, C22orf23, ANKMY1, CETN1, WDR97, CFAP184, RNF32, C1orf94, REC114, CAPN11, TDRD5, FAM228A, FAM229A, SPACA4, SENP1, SPO11, VRK3, ODF2, AGBL5, ZFAND4, CCDC116, MEX3B,
LRRC36, HIGD2B, ANHX, RNF113B, LINC01180, ACTL7B, ELOF1, LINC00554, SPATA32, FAM186B, LINC01019, C5orf58, NR6A1, C2orf42, ACRBP, ELP5, SPACA3, CCDC136, TTLL13, SMG7, CCDC38, ACTL10, CCER1, TERB2, PCYT2,
UBE2E2-DT, INCA1, NRAV, COX7B2, TOPAZ1, ETV2, TMEM270, GARIN5A, ABHD1, RAD51AP2, ISG20L2, IRGC, LDHAL6B, ACTL8, FBXO24, CMTM2, TRIM28, GLB1L, MAGEC1, NAA11, SLC6A10P, PLEKHG4, FAM217A, RNF151, POM121L2
